Organism: Rattus norvegicus
Source: Rat Genome Database, Mammalian Phenotype annotations

Genes whose perturbation gives this phenotype (2):
- Nlgn3 (neuroligin 3): PMID:28958035; PMID:24773431
- Fmr1 (fragile X messenger ribonucleoprotein 1): PMID:24773431

Phenotype: increased gnawing activity
increased biting or chewing on something
Identifier: MP:0012343
Parent terms: is a abnormal stationary movement; is a abnormal voluntary movement
